cg (combgap)
Drosophila melanogaster, ChIP-Atlas target genes

Method: ChIP-seq peaks within 1 kb of the transcription start site, averaged over public experiments; at most 1,000 genes are listed

Genes ranked by mean peak score (1000):
ORY, Esyt2, Cftr, raw, GstE12, nub, CG17544, Meltrin, Dscam1, Traf4, cnc, Phs, wg, grn, shot, caps, CG8306, Atxn7, Indy, CG31038, pnt, pnr, rib, 18w, mura,
RnpS1, Mettl3, KrT95D, EcR, L, kay, Wdr62, Sox14, Dr, betaTub60D, Oatp74D, CG6333, Fuca, CG11714, kek1, ImpL2, CG46460, woc, Gdap2, Hil, CG9945, Ppa, Tsp42Ea, CG30159, oc,
Osbp, CG11629, Mob2, ftz-f1, Eip74EF, Lrch, CLIP-190, D19B, CG43293, ctrip, Diap1, rau, vig, capt, Tango14, for, PPP1R15, dve, Mhcl, Akt, FBXO11, Bcat, IntS6, Rtel1, SoxN,
unc-5, Diedel, CG2310, Vsx2, tara, Best1, tai, Galphai, CG42788, Mbs, ush, CG3358, ttk, Svil, ro, T48, PRL-1, pasi2, Aduk, apt, lectin-22C, Su(dx), Hsp70Ba, bs, sgll,
CG2993, CG1998, CG10209, Pde8, Set2, CG5721, Atet, knrl, Fmr1, mlt, CG15629, Tpst, CG46311, cbt, CG18766, Usp1, CG6878, Sfp26Ad, Gpdh1, aqz, mub, CG31793, Der-1, brk, eIF2A,
xit, Nf-YC, zfh1, GstS1, shv, crq, alph, CG31041, Cbl, CG6006, Fib, CG3085, ps, tio, sqz, sty, CG33229, trh, nrv1, so, CG2082, bun, Hers, Abd-B, Nelf-A,
Df31, CG3337, fy, emb, Rbp1-like, Pfrx, kuz, B4, pum, Su(z)2, Hr3, dbr, ITP, px, mirr, CG10600, CG10949, Arpc2, Ip6k, Rtnl1, Vsx1, Trx2, l(3)73Ah, CG32163, retn,
Mccc1, Acf, THADA, CG11811, RpL23A, Trpm, Sf3a1, Irc, nero, CG1910, mib1, zld, stwl, lbe, CG3919, p38b, CG9008, Tfb5, SelT, CG31917, CG5455, bai, Ythdf, ttv, Gp150,
Usp7, mthl14, E(bx), Moe, Fatp3, puml, TTLL12, jim, PAN2, AIMP1, MFS14, yps, CG8468, TER94, ptc, Srrm1, tefu, Hsc70-4, cic, rdx, Snoo, TAF1B, Invadolysin, Syp, P5cr-2,
Idh3a, CoRest, CG5823, Lar, Sans, SCCRO3, Pax, dco, mtd, Vha68-2, Nrt, CG32301, Socs36E, csw, Snp, CG13501, CG46321, mthl3, eIF4H1, Nuak, CG34015, CG10764, jigr1, Adss, Zasp52,
Ythdc1, CG12010, vri, Hsp70Bb, Exn, foxo, CG7231, Nup93-1, EndoGI, Clic, CG13085, Alp12, Spn42Da, Smox, CG6073, Paics, Abl, gzl, gem, CG46319, siz, Bsg, Hr39, CG8814, Ifrd1,
Ald1, mRpS21, Droj2, CG31279, sax, Nop17l, chrb, fwd, Shrm, Mcr, CG2162, Vps33B, Fur1, E5, homer, Nf1, Liprin-alpha, Afti, ATPsynE, Msp300, hth, cyst, Hph, Eip78C, CG11050,
dlt, alpha-Spec, Cdc37, CG33453, CG31626, CG14200, MFS10, CG32638, CG15717, Plp, Gli, NetA, pbl, CG8281, CG31223, CG4839, Dpit47, Adf1, Sap-r, CG13917, CG34130, Vrp1, tun, dsx, CG8249,
ERR, Atg18a, CG4733, Sar1, Smurf, CG30105, dikar, aux, CG31516, rho, nsl1, c(3)G, Acyp2, bab2, CG42674, PAN3, CG32486, Cka, conv, Sps1, dlg1, Poxm, dome, Ubqn, Ptip,
CG5953, Tsp96F, SppL, Scr, Lpin, tou, UQCR-C1, CycC, Glut4EF, Eip75B, Vha55, Snx3, srp, Nedd4, ck, Uba1, CG33679, osp, mRpS14, Naa15-16, CG32533, Psc, IP3K1, mmy, sgg,
cora, Unr, Pp2B-14D, bbg, Mef2, wake, dock, CG3862, mfas, Imp, CG31122, CG10864, coro, KP78b, KP78a, Eip63E, Pino, klu, Hnf4, Trf2, shg, cpa, Dlg5, CG4970, elB,
PDZ-GEF, spri, l(2)34Fd, Rab14, sd, vsg, SH3PX1, Synj, dpp, CG42663, hh, Npc2b, sr, Mpcp2, CG43246, CkIalpha, ths, mrt, Ir48c, eyg, btsz, HDAC6, CG9114, cpo, Gug,
CG6983, CheA56a, CG30122, Doa, wnd, Tet, CG1354, unc-4, disco-r, Nsf2, pyd, Src42A, fru, ap, Jupiter, Dll, shn, Orp8, CG2519, smash, CG44774, lap, CG10055, Moca-cyp, Gfat2,
Nadk1a, Pi3K68D, ACOX1, inc, CG11362, Rm62, CG6791, bel, Lim1, CG12290, CG5390, CG4968, NFAT, Treh, Ptpmeg2, Sec23, MTA1-like, pippin, CG14657, mei-S332, Mnn1, egl, CG13560, Syx13, Mkp3,
svp, mtgo, nemy, Gdi, esg, CG31075, CG10433, Rab26, Pc, robo2, kek4, Mrp4, Cpsf6, Gdh, Idh, roq, Tret1-1, CG1142, Thor, hoip, dop, Pka-C1, Papss, Fbxl7, CG8034,
CASK, LanB2, Rac2, vari, inv, spn-B, gro, ec, eIF4G2, CG33111, CG2017, fl(2)d, CG13339, sob, Tep2, SCaMC, lbk, CG10731, Glyp, CrebA, ph-d, Cat, Pgant5, CG5828, corto,
opa, dbo, Men, DCP2, CG46467, Ptp61F, 312, msk, Arp3, dl, Unc-115a, CG14442, Hrs, CG31522, mRpL13, CG10602, Lac, 14-3-3zeta, lva, CycT, kkv, Ent1, CG1172, tws, SNF4Agamma,
dlp, RecQ5, Myo31DF, CG6094, CG3764, sra, lola, Bin1, sgl, Orai, Tep4, pAbp, sea, cad, lilli, NTPase, Slu7, Pkc98E, Hacd2, mam, Ubc6, par-1, CG14795, CG14710, TRAM,
yuri, Lmpt, Cad87A, CG31523, CG31211, danr, RpL30, CG13430, BORCS7, Zdhhc8, Pez, Cpr, BCL7-like, z, boi, CG6966, Tpi, Cad99C, Xrp1, Sema1b, HPS4, CG42561, CG7326, Dora, bnl,
RpS11, nanos, CG11779, CG1806, GATAd, Pde11, Sema2a, Usp47, DnaJ-1, Snx27, RpL7, Ripalpha, Gga, CG7379, by, Rpp20, Klp98A, COX6B, CG33932, CG18809, fz, aus, osa, dgt5, CG8545,
cib, Reg-5, Hsp70Ab, Hsp70Aa, InR, Dsp1, CG9921, disco, CG30389, Poxn, Alh, ss, Optix, Sirt2, CG4360, CG3548, ATPsynF, Pym, MCU, Argk1, Syn2, porin, SmydA-3, Cdep, SCAP,
Oda, CycA, Naa30A, CG11409, Rbfox1, pnut, fray, CG7694, CG12896, jar, cu, numb, melt, Sirt1, DnaJ-H, CrebB, Reph, pros, Pglym78, CG11882, FER, Bx, htk, emc, CG11791,
CkIIbeta, RpS29, Prosap, mbt, CG14990, CG5674, HSPC300, CG3163, Wnk, SmD3, Rubicon, Sh3beta, skd, PhKgamma, PNUTS, ari-2, CG3407, FASN1, CG12163, Etf-QO, Lnk, LRP1, Dfd, CG14757, raskol,
Ptx1, RpL23, CG13531, Cpsf160, Asx, trx, CG10321, mor, Abcd3, Hel89B, tinc, sky, RpL41, NaCP60E, CG9932, CG43739, Alg1, vvl, Ubc10, CG5033, CG11686, Ace, Rgl, Ziz, Obp28a,
Vha16-1, Fas3, CG6154, Hml, Claspin, Cdc14, Toll-7, stl, CycB, tsh, mab-21, Rbp9, how, Pp1alpha-96A, bi, CG17681, CG10543, gkt, Mad, Tl, Rho1, CG4259, RanBPM, Dd, CG1486,
lobo, nxf4, Top2, CG10026, Not1, Nt5c, sqh, dtn, Socs16D, edl, CG3009, Hsc70-3, Fkbp59, CG9776, CG14645, wor, CG7518, CG5013, CG44194, CG3036, CG17327, Sirt4, CG4119, Mat1, MEP-1,
Cyp1, btd, Dis3, Rrp5, CG33116, nej, mamo, heph, H15, CG2003, prage, Gale, mago, Tmtc3, eIF4E1, Ack, lace, CstF64, CG31224, smg, Frl, CG5087, CG13484, CG31637, Cse1,
mRpS26, Ten-m, CG13698, Sdc, Sara, nocte, Tm1, akirin, CG12268, Atpalpha, Rox8, Larp4B, CG5986, vg, peb, RpL14, Nf-YB, Nelf-E, CG10462, Dp, scyl, msl-3, Kr-h1, CG46385, BBS1,
dmpd, CG3164, ct, Ugt302C1, CG31729, CG13896, Chpf, CG15531, wcy, CG3744, CG31381, CG11089, AGO1, e(y)3, Rcd-1, rempA, Tspo, otp, CG34033, CG1648, cg, RhoL, Men-b, CG6051, scrib,
EloC, TP53INP, eIF2Bepsilon, Ocrl, CG14253, RpS19a, Rok, RpS5a, Ncoa6, Fer2LCH, Fer1HCH, Chchd2, CG30184, Or71a, Sox21b, sbb, dachs, CheA29a, CG9801, Nasp, klar, Hasp, Jasper, CG15528, spen,
sick, spi, kibra, CG12581, Pomp, CG13096, TfAP-2, bcd, Cortactin, AnxB9, CG3061, Gbeta76C, CG8765, HnRNP-K, CG33170, CG33169, CG10555, HisRS, Drp1, CG43693, cyc, Galphao, CG12895, eEF1alpha1, Ten-a,
RhoGAP18B, CG7692, CG34253, Btk, glec, noc, Sesn, CG46429, Cipc, CG13912, RpS28a, Mgat2, Cul1, CG12159, Axn, nclb, Ugt316A1, Tnks, Sfxn2, RASSF8, CG30016, CG30015, Tsp42Ee, Tsp42Ed, pdm3,
RpS28-like, Maf1, mnb, l(3)05822, Dlc90F, not, RasGAP1, CG32772, MFS3, CG8173, imd, Dp1, CG9003, CG34228, CG31909, milt, pico, Nup205, CG4949, wgn, mle, sp3, RabGGTa, Rala, CG9630,
toc, ScsbetaA, crp, bsf, atl, Ntf-2r, AGO2, zfh2, CG43736, l(1)10Bb, Gapvd1, CG2889, CG17746, Hrb87F, B52, N, Usp10, Sik3, CG8414, Gmppb, RFeSP, CG45218, su(Hw), dac, Polr2I,
CG13891, wapl, loco, CG15019, sim, brat, Taf1, tzn, Tim17b1, CG3698, SMC1, Hsp68, CG5902, CG13603, trbd, fs(1)h, dmt, RpL37A, UQCR-Q, ref(2)P, mRpL47, Kdm3, CG8176, pb, CG32816
